Organism: Mus musculus
Source: miEAA, miRTarBase mature

microRNAs (13):
- mmu-miR-1195
- mmu-miR-125a-3p
- mmu-miR-139-5p
- mmu-miR-298-5p
- mmu-miR-3082-5p
- mmu-miR-3089-5p
- mmu-miR-5135
- mmu-miR-665-3p
- mmu-miR-694
- mmu-miR-706
- mmu-miR-709
- mmu-miR-759
- mmu-miR-804

microRNA set: Mrpl40
